# postsynaptic cytosol

Organism: Macaca mulatta
Source: Gene Ontology annotations
Aspect: cellular component
Evidence codes: IDA direct assay; IEA electronic annotation

The region of the cytosol consisting of all cytosol that is part of the postsynapse.

Genes annotated directly (1):
- RGS4 (regulator of G protein signaling 4): is active in, IDA (part of cerebral cortex) PMID:19153107

Genes annotated directly: is active in, IEA (17):
- SENP7 (SUMO specific peptidase 7)
- SENP5 (SUMO specific peptidase 5)
- PLCB1 (phospholipase C beta 1)
- GNAQ (G protein subunit alpha q)
- HOMER1 (homer scaffold protein 1)
- KIF5B (kinesin family member 5B)
- KIF5A (kinesin family member 5A)
- TRIM72 (tripartite motif containing 72)
- HTT (huntingtin)
- FABP5 (fatty acid binding protein 5)
- SENP1 (SUMO specific peptidase 1)
- PIN1 (peptidylprolyl cis/trans isomerase, NIMA-interacting 1)
- UBE3A (ubiquitin protein ligase E3A)
- NEDD4 (NEDD4 E3 ubiquitin protein ligase)
- PLCB3 (phospholipase C beta 3)
- PIAS1 (protein inhibitor of activated STAT 1)
- FBXO45 (F-box protein 45)

Identifier: GO:0099524
Parent terms: is a cytosol; part of postsynapse
